# GO0030234 enzyme regulator activity

Organism: Mus musculus
Source: miEAA, miRWalk GO mature

microRNAs (2):
mmu-miR-340-5p mmu-miR-26a-5p
